signal recognition particle, endoplasmic reticulum targeting
Danio rerio, Gene Ontology annotations

A ribonucleoprotein particle of 325 kDa composed of a 7S (300 nucleotide) RNA molecule and a complex of six different polypeptides. This binds both to the N-terminal signal peptide for proteins destined for the endoplasmic reticulum as they emerge from the large ribosomal subunit and also to the ribosome. This binding arrests further translation thereby preventing the proteins from being released into the cytosol. The SRP-ribosome complex then diffuses to the endoplasmic reticulum where it is bound to the signal recognition particle receptor, which allows resumption of protein synthesis and facilitates the passage of the growing polypeptide chain through the translocon. Through a process involving GTP hydrolysis, the SRP-SRP receptor complex dissociates and SRP returns to the cytosol. Of the six polypeptides of SRP the 54 kDa subunit (SRP54) is the central player. It contains an N-terminal GTPase domain and a C-terminal domain that binds directly to the signal peptide and the SRP RNA. Examples of this component are found in Mus musculus, Saccharomyces cerevisiae and Arabidopsis thaliana.

Identifier: GO:0005786
Synonyms: signal sequence receptor complex; SRP
Parent terms: is a signal recognition particle
Aspect: cellular component
Evidence codes: IBA biological aspect of ancestor; IEA electronic annotation

Genes annotated directly (2):
- srp72 (signal recognition particle 72): part of, IEA
- srp54 (signal recognition particle 54): part of, IBA
